Gene list: PMC5955399-oncotarget-09-23274-s006.xlsx-cluster 0 up-NGF-TRKA Signalling Pubmed P 6 8E-133 NTRK1
Species: Homo sapiens
Database: Enrichr library Rummagene kinases
Study: PMC5955399
Set type: gene sets mined from supplementary tables of open-access papers
Resource: https://rummagene.com/

Genes (181):
TPR, NUCLEOLIN, TBL1XR1, PDCD4, CLINT1, CSNK1A1, DDX55, MTR, AKAP8L, CALD1, KDM1A, WBP11, SMARCA4, ROCK2, VPS26A, DNAJA1, GTF2F1, TOP1, HNRNPM, GSPT1, EEF1A1, PRP4K, SART3, RO60, YME1L1,
MAP4K5, HSP90AB1, RBM25, ALCAM, NARS1, CSDE1, GTPBP4, TLN1, SREK1, RHOBTB3, KTN1, PGRMC2, GNL1, SF3B1, ACIN1, ACBD3, PPP1R12A, SCYL2, RPAP3, LARP1, TAX1BP1, ILF3, HSP90AB3P, MARK3, SMC3,
EIF5B, AP3B1, CEP170, MARCKS, STAG2, SRP72, PCM1, IK, CDC5L, SMARCC1, UBE3A, MAP4K4, TXNRD1, HP1BP3, SOS2, HNRNPUL2, UBTF, CCAR1, PALLD, TSR1, CANX, HSPD1, TAOK1, SPAG9, MIA3,
MAP4, NASP, WAPL, MFAP1, NAP1L4, ARGLU1, CCT6A, ABCF1, U2SURP, TLK2, SMARCA1, PTPRF, DNAJC7, MAP1B, PTPN11, DDX39B, RABGAP1, EXOC5, FXR1, DHX36, IPO7, DDX24, ROCK1, PAK2, CTTNBP2NL,
DIS3, JAK1, PTPN12, SFPQ, RARS1, NRDC, USP14, ANP32CP, DHX16, NEMF, DYNC1LI2, HNRNPR, PPFIA1, PDIA3, ITGB1, EIF3A, DHX40, SUPT5H, SYNCRIP, DDX6, HUWE1, MATR3, CUL5, SPTLC2, ZC3H11B,
ANP32A, CAMSAP2, GNL3, HNRNPU, DHX38, PNN, CCDC47, ZC3H11A, LIMCH1, CDC42BPA, DDX42, SMCHD1, LUC7L3, TIA1, PPP4R3A, PHF6, SUPT16H, HTATSF1, PRKDC, LTN1, PDS5B, CPSF2, ZKSCAN1, PAPOLA, SBNO1,
ATXN2, RBM26, XRN2, MYO1B, RAD21, SKIC3, OSBPL8, FTSJ3, OSBPL9, HSPH1, CHD4, SEC31A, DHX9, STRN3, EEF1A1P5, NDUFS1, LEO1, RBM28, SRSF5, TPM4, TPM3, UBAP2, DNM1L, HDAC6, SLK,
PRRC2C, SMARCAD1, SMARCA5, IMPA1, GOLIM4, EIF4G1
